JADE1 (Homo sapiens): relations recorded in curated interaction databases

JADE1 interacts with ACTA2 (IntAct/BioGRID) [PMID 24981860]; AKT1 (BioGRID) [PMID 23824745]; ASXL2 (BioGRID) [PMID 24981860]; BLMH (IntAct/BioGRID) [PMID 24981860]; BRD1 (BioGRID) [PMID 24981860]; BRPF1 (BioGRID) [PMID 24981860]; BRPF3 (BioGRID) [PMID 24981860]; CALML5 (IntAct/BioGRID) [PMID 24981860]; CASP14 (IntAct/BioGRID) [PMID 24981860]; CBX1 (IntAct/BioGRID) [PMID 26496610]; CDSN (IntAct/BioGRID) [PMID 24981860]; CFTR (IntAct) [PMID 35156780]; CSNK2B (BioGRID) [PMID 35271311]; CTNNB1 (BioGRID) [PMID 18806787]; CTSD (IntAct/BioGRID) [PMID 24981860]; G3BP1 (IntAct/BioGRID) [PMID 24981860]; GSTP1 (IntAct/BioGRID) [PMID 24981860]; H2BC17 (BioGRID) [PMID 24981860]; H2BC21 (BioGRID) [PMID 35271311]; H3C1 (BioGRID) [PMID 29382722]; H3C10 (BioGRID) [PMID 29382722]; H3C11 (BioGRID) [PMID 29382722]; H3C12 (BioGRID) [PMID 29382722]; H3C13 (BioGRID) [PMID 19187766]; H3C14 (BioGRID) [PMID 19187766].
JADE1 interacts with H3C15 (BioGRID) [PMID 19187766]; H3C2 (BioGRID) [PMID 29382722]; H3C3 (BioGRID) [PMID 29382722]; H3C4 (BioGRID) [PMID 29382722]; H3C6 (BioGRID) [PMID 29382722]; H3C7 (BioGRID) [PMID 29382722]; H3C8 (BioGRID) [PMID 29382722]; H4C1 (BioGRID) [PMID 29382722]; H4C11 (BioGRID) [PMID 29382722]; H4C12 (BioGRID) [PMID 29382722]; H4C13 (BioGRID) [PMID 29382722]; H4C14 (BioGRID) [PMID 29382722]; H4C15 (BioGRID) [PMID 29382722]; H4C16 (BioGRID) [PMID 29382722]; H4C2 (BioGRID) [PMID 29382722]; H4C3 (BioGRID) [PMID 29382722]; H4C4 (BioGRID) [PMID 29382722]; H4C5 (BioGRID) [PMID 29382722]; H4C6 (BioGRID) [PMID 29382722]; H4C8 (BioGRID) [PMID 29382722]; H4C9 (BioGRID) [PMID 29382722]; HABP4 (BioGRID) [PMID 33961781]; HMOX2 (IntAct/BioGRID) [PMID 21900206]; HRG (BioGRID) [PMID 24981860]; HSPB1 (IntAct/BioGRID) [PMID 24981860].
JADE1 interacts with ING4 (IntAct/BioGRID/HPRD) [PMID 16387653, 22144582, 24981860, 26496610, 29382722]; ING5 (IntAct/BioGRID) [PMID 16387653, 19187766, 22144582, 24981860, 33961781]; IVL (IntAct/BioGRID) [PMID 24981860]; JADE2 (BioGRID) [PMID 24981860]; JADE3 (BioGRID) [PMID 24981860]; KAT5 (BioGRID) [PMID 15502158]; KAT6A (BioGRID) [PMID 24981860]; KAT6B (BioGRID) [PMID 24981860]; KAT7 (IntAct/BioGRID/HPRD) [PMID 16387653, 18684714, 19187766, 22144582, 24739512, 24981860 and 5 more]; LGALS7 (IntAct/BioGRID) [PMID 24981860]; LGALS7B (IntAct/BioGRID) [PMID 24981860]; MAPT (BioGRID) [PMID 34719765]; MEAF6 (IntAct/BioGRID/HPRD) [PMID 16387653, 19187766, 22144582, 24981860, 28514442, 29382722 and 1 more]; MEPCE (IntAct/BioGRID) [PMID 24981860]; NPHP4 (IntAct/BioGRID) [PMID 22654112]; OPTN (IntAct) [PMID 32814053]; PFDN1 (IntAct/BioGRID) [PMID 21900206]; PKD1 (BioGRID) [PMID 23001567]; PKP1 (IntAct/BioGRID) [PMID 24981860]; PLK1 (BioGRID) [PMID 26919559]; POF1B (IntAct/BioGRID) [PMID 24981860]; RANBP3 (IntAct/BioGRID) [PMID 24981860]; RIOK2 (BioGRID) [PMID 33961781]; RPL23A (IntAct/BioGRID) [PMID 24981860, 26919559]; RPL29 (IntAct/BioGRID) [PMID 24981860].
JADE1 interacts with SEPTIN8 (IntAct/BioGRID) [PMID 21900206]; SERPINB3 (IntAct/BioGRID) [PMID 24981860]; SERPINB5 (IntAct/BioGRID) [PMID 24981860]; SFN (IntAct/BioGRID) [PMID 24981860]; SMN1 (IntAct/BioGRID) [PMID 21900206]; SMN2 (IntAct/BioGRID) [PMID 21900206]; SPTAN1 (IntAct/BioGRID) [PMID 30021884]; SSRP1 (BioGRID) [PMID 35271311]; SUPT5H (IntAct/BioGRID) [PMID 26496610]; TK1 (IntAct/BioGRID) [PMID 21900206]; TMPO (IntAct/BioGRID) [PMID 26496610]; TOP3B (BioGRID) [PMID 35748872]; TRIM25 (BioGRID) [PMID 29117863]; UBE2E1 (BioGRID) [PMID 18806787]; UBE2H (BioGRID) [PMID 18806787]; UBE3A (IntAct/BioGRID/HPRD) [PMID 16713569, 21900206, 24722188]; VHL (BIND/IntAct/BioGRID/HPRD) [PMID 12169691, 14973063, 25416956]; VIRMA (BioGRID) [PMID 29507755]; YJU2 (IntAct/BioGRID) [PMID 25416956, 32296183]; ZNF148 (IntAct/BioGRID) [PMID 32296183].
JADE1 is affected by zinc(2+) (IntAct) [PMID 14681455, 16387653, 22144582].
JADE1 is in a complex with ING4 (IntAct/CORUM) [PMID 14681455, 16387653, 22144582]; ING5 (IntAct/CORUM) [PMID 14681455, 16387653, 22144582]; KAT7 (IntAct/CORUM) [PMID 14681455, 16387653, 22144582]; MEAF6 (IntAct/CORUM) [PMID 14681455, 16387653, 22144582]; NPHP4 (CORUM) [PMID 22654112].